# positive regulation of inositol phosphate biosynthetic process (GO:0060732)

Organism: Homo sapiens
Source: miEAA, GO Annotations indirect mature

microRNAs (15):
hsa-miR-125a-5p, hsa-miR-125b-5p, hsa-miR-153-3p, hsa-miR-335-5p, hsa-miR-34b-3p, hsa-miR-34c-5p, hsa-miR-3667-3p, hsa-miR-382-3p, hsa-miR-4319, hsa-miR-5702, hsa-miR-6512-5p, hsa-miR-6734-3p, hsa-miR-6868-3p, hsa-miR-7-5p, hsa-miR-937-5p
